Glycosuria, Renal
Homo sapiens, Enrichr library DisGeNET

Set type: genes associated with a disease
Resource: https://www.disgenet.org

Genes (9):
HLA-B, HLA-C, IGF1, IGFBP1, SLC16A12, SLC2A2, SLC5A2, SLC5A4, TLX2
